# protein-glutamine gamma-glutamyltransferase activity

Organism: Macaca mulatta
Source: Gene Ontology annotations
Aspect: molecular function
Evidence codes: IBA biological aspect of ancestor; IEA electronic annotation

Catalysis of the reaction: L-glutaminyl-[protein] + L-lysyl-[protein] = [protein]-L-lysyl-N(6)-5-L-glutamyl-[protein] + NH4+. This reaction is the formation of the N6-(L-isoglutamyl)-L-lysine isopeptide, resulting in cross-linking polypeptide chains; the gamma-carboxamide groups of peptidyl-glutamine residues act as acyl donors, and the 6-amino-groups of peptidyl-lysine residues act as acceptors, to give intra- and intermolecular N6-(5-glutamyl)lysine cross-links.

Genes annotated directly (3):
- F13A1 (coagulation factor XIII A chain): enables, IEA; IBA
- TGM2 (transglutaminase 2): enables, IEA; IBA
- TGM3 (transglutaminase 3): enables, IEA; IBA

Genes annotated directly: enables, IBA; IEA (6):
- TGM7 (transglutaminase 7)
- EPB42 (erythrocyte membrane protein band 4.2)
- TGM5 (transglutaminase 5)
- TGM1 (transglutaminase 1)
- TGM4 (transglutaminase 4)
- TGM6 (transglutaminase 6)

Identifier: GO:0003810
Synonyms: fibrinoligase activity; TGase activity; transglutaminase activity
Parent terms: is a aminoacyltransferase activity; is a catalytic activity, acting on a protein
